# Neutrophil count decreased

Organism: Homo sapiens
Source: Enrichr library DisGeNET
Set type: genes associated with a disease
Resource: https://www.disgenet.org

Genes (71):
- HAX1 (HCLS1 associated protein X-1)
- HTRA2 (HtrA serine peptidase 2)
- SLC37A4 (solute carrier family 37 member 4)
- FANCG (FA complementation group G)
- STK4 (serine/threonine kinase 4)
- ELANE (elastase, neutrophil expressed)
- CD40 (CD40 molecule)
- EIF2AK3 (eukaryotic translation initiation factor 2 alpha kinase 3)
- DNAJC21 (DnaJ heat shock protein family (Hsp40) member C21)
- CLPB (ClpB family mitochondrial disaggregase)
- FMO3 (flavin containing dimethylaniline monoxygenase 3)
- FANCE (FA complementation group E)
- TFRC (transferrin receptor)
- RPS7 (ribosomal protein S7)
- AP3D1 (adaptor related protein complex 3 subunit delta 1)
- BLNK (B cell linker)
- PIK3R1 (phosphoinositide-3-kinase regulatory subunit 1)
- LMBRD1 (LMBR1 domain containing 1)
- SRP54 (signal recognition particle 54)
- RFX5 (regulatory factor X5)
- MMACHC (metabolism of cobalamin associated C)
- RPL11 (ribosomal protein L11)
- WAS (WASP actin nucleation promoting factor)
- RPS17 (ribosomal protein S17)
- CIITA (class II major histocompatibility complex transactivator)
- RFXANK (regulatory factor X associated ankyrin containing protein)
- GFI1 (growth factor independent 1 transcriptional repressor)
- CXCR4 (C-X-C motif chemokine receptor 4)
- MMAB (metabolism of cobalamin associated B)
- SLC35A1 (solute carrier family 35 member A1)
- PGM3 (phosphoglucomutase 3)
- CD40LG (CD40 ligand)
- IGHM (immunoglobulin heavy constant mu)
- PCCB (propionyl-CoA carboxylase subunit beta)
- CSF3R (colony stimulating factor 3 receptor)
- TCN2 (transcobalamin 2)
- SBDS (SBDS ribosome maturation factor)
- FANCA (FA complementation group A)
- SEC61A1 (SEC61 translocon subunit alpha 1)
- G6PC3 (glucose-6-phosphatase catalytic subunit 3)
- LAMTOR2 (late endosomal/lysosomal adaptor, MAPK and MTOR activator 2)
- SLC46A1 (solute carrier family 46 member 1)
- JAGN1 (jagunal vesicle mediated transporter 1)
- LYST (lysosomal trafficking regulator)
- MECOM (MDS1 and EVI1 complex locus)
- AP3B1 (adaptor related protein complex 3 subunit beta 1)
- USB1 (U6 snRNA biogenesis phosphodiesterase 1)
- FANCD2 (FA complementation group D2)
- VPS13B (vacuolar protein sorting 13 homolog B)
- EFL1 (elongation factor like GTPase 1)
- PCCA (propionyl-CoA carboxylase subunit alpha)
- MAD2L2 (mitotic arrest deficient 2 like 2)
- RPL26 (ribosomal protein L26)
- RMRP (RNA component of mitochondrial RNA processing endoribonuclease)
- GATA1 (GATA binding protein 1)
- BTK (Bruton tyrosine kinase)
- RPS19 (ribosomal protein S19)
- NRAS (NRAS proto-oncogene, GTPase)
- IRAK4 (interleukin 1 receptor associated kinase 4)
- TFR2 (transferrin receptor 2)
- AGA (aspartylglucosaminidase)
- MMAA (metabolism of cobalamin associated A)
- RFXAP (regulatory factor X associated protein)
- SMARCAL1 (SNF2 related chromatin remodeling annealing helicase 1)
- GATA2 (GATA binding protein 2)
- VPS45 (vacuolar protein sorting 45 homolog)
- FANCC (FA complementation group C)
- ABCD4 (ATP binding cassette subfamily D member 4)
- GSS (glutathione synthetase)
- ATRX (ATRX chromatin remodeler)
- RAB27A (RAB27A, member RAS oncogene family)
